Organism: Homo sapiens
Source: TFLink, small-scale evidence

Targets (2):
- FADD (Fas associated via death domain): inferred by curator [TRRUST]; PMID 17193921, 29087512
- CFLAR (CASP8 and FADD like apoptosis regulator): inferred by curator [TRRUST]; PMID 17193921, 29087512

Transcription factor: DEDD (death effector domain containing)
